# GOBP_NEGATIVE_REGULATION_OF_NATURAL_KILLER_CELL_ACTIVATION

Organism: Homo sapiens
Source: MSigDB 2026.2.Hs, GO biological process

negative regulation of natural killer cell activation

Members (7):
CLEC12A, CLNK, FGR, HAVCR2, HLA-E, MICA, PIBF1

Exact source: GO:0032815
